Organism: Mus musculus
Source: miEAA, GO Annotations indirect mature

microRNAs (8):
mmu-miR-20a-5p, mmu-miR-410-3p, mmu-miR-344d-3p, mmu-miR-344e-3p, mmu-miR-132-3p, mmu-miR-590-3p, mmu-miR-26a-5p, mmu-miR-17-5p

microRNA set: negative regulation of miRNA metabolic process (GO:2000629)
